Organism: Rattus norvegicus
Source: Gene Ontology annotations
Aspect: biological process
Evidence codes: IDA direct assay; IEA electronic annotation; ISO sequence orthology

Genes annotated directly (2):
- Sart1 (spliceosome associated factor 1, recruiter of U4/U6.U5 tri-snRNP): involved in, IEA; ISO
- Tnfsf9 (TNF superfamily member 9): involved in, IDA PMID:19187795

GO term: positive regulation of cytotoxic T cell differentiation
Any process that activates or increases the frequency, rate or extent of cytotoxic T cell differentiation.
Identifier: GO:0045585
Synonyms: positive regulation of cytotoxic T lymphocyte differentiation; positive regulation of cytotoxic T-cell differentiation; positive regulation of cytotoxic T-lymphocyte differentiation; up regulation of cytotoxic T cell differentiation; up-regulation of cytotoxic T cell differentiation; upregulation of cytotoxic T cell differentiation
Parent terms: is a positive regulation of T cell differentiation; is a regulation of cytotoxic T cell differentiation
Regulates: positively regulates cytotoxic T cell differentiation
